microRNA: mmu-miR-7218-3p
Species: Mus musculus
Database: DIANA-TarBase v9

Targets supported by HITS-CLIP (2):
- Dhx15 (DEAH-box helicase 15)
- Khnyn (KH and NYN domain containing)
